# thrombophlebitis

Organism: Homo sapiens
Source: Rat Genome Database disease ontology annotations
Evidence codes: IAGP association of genotype and phenotype; ISO sequence orthology; TAS traceable author statement

A phlebitis that results from a blood clot in the vessel.

Genes annotated directly (3):
- HLA-B (major histocompatibility complex, class I, B): IAGP PMID:12372094
- MIR223 (microRNA 223): ISO PMID:32141571
- PROS1 (protein S): TAS PMID:12907438

Identifier: DOID:3875
Synonyms: phlebitis and thrombophlebitis of superficial vessels of lower extremities; phlegmasia alba dolens; superficial thrombophlebitis of leg; thrombophlebitis of a superficial leg vein; thrombophlebitis of superficial veins of lower extremity
Parent terms: is a phlebitis; is a Venous Thrombosis
